# positive regulation of morphogenesis of an epithelium

Organism: Macaca mulatta
Source: Gene Ontology annotations
Aspect: biological process
Evidence codes: IEA electronic annotation

Any process that activates or increases the frequency, rate or extent of morphogenesis of an epithelium.

Genes annotated directly (2):
- GJA1 (gap junction protein alpha 1): involved in, IEA
- MMRN2 (multimerin 2): involved in, IEA

Further genes annotated to more specific terms (24):
- ABL1 (ABL proto-oncogene 1, non-receptor tyrosine kinase)
- AGT (angiotensinogen)
- BMP4 (bone morphogenetic protein 4)
- CTNNB1 (catenin beta 1)
- EGF (epidermal growth factor)
- GATA3 (GATA binding protein 3)
- GDNF (glial cell derived neurotrophic factor)
- GREM1 (gremlin 1, DAN family BMP antagonist)
- HOXB7 (homeobox B7)
- ITGAD (integrin subunit alpha D)
- LGR4 (leucine rich repeat containing G protein-coupled receptor 4)
- LHX1 (LIM homeobox 1)
- LIF (LIF interleukin 6 family cytokine)
- MDK (midkine)
- NOG (noggin)
- PIK3CD (phosphatidylinositol-4,5-bisphosphate 3-kinase catalytic subunit delta)
- SIRT6 (sirtuin 6)
- SIX1 (SIX homeobox 1)
- SIX4 (SIX homeobox 4)
- SMO (smoothened, frizzled class receptor)
- SOX8 (SRY-box transcription factor 8)
- SOX9 (SRY-box transcription factor 9)
- STOX1 (storkhead box 1)
- VEGFA (vascular endothelial growth factor A)

Identifier: GO:1905332
Synonyms: positive regulation of epithelium morphogenesis; up regulation of epithelium morphogenesis; up regulation of morphogenesis of an epithelium; up-regulation of epithelium morphogenesis; up-regulation of morphogenesis of an epithelium; upregulation of epithelium morphogenesis
Parent terms: is a positive regulation of developmental process; is a regulation of morphogenesis of an epithelium
Regulates: positively regulates morphogenesis of an epithelium
Child terms with annotated genes: positive regulation of branching involved in lung morphogenesis (1); renal vesicle induction (2); positive regulation of mesenchymal to epithelial transition involved in metanephros morphogenesis (1); positive regulation of branching involved in ureteric bud morphogenesis (13); positive regulation of otic vesicle morphogenesis (1); positive regulation of epithelial tube formation (6); positive regulation of blood vessel branching (5); positive regulation of endothelial tube morphogenesis (1)
